Organism: Caenorhabditis elegans
Source: Alliance of Genome Resources disease annotations
Evidence codes: IEA electronic annotation

Associated genes (1):
- goa-1 (Guanine nucleotide-binding protein G(o) subunit alpha): implicated via orthology, IEA based on GNAO1 (Hsa), Gnao1 (Mmu)

Disease: neurodevelopmental disorder with involuntary movements
A movement disease characterized by delayed psychomotor development and infantile or childhood onset of hyperkinetic involuntary movements, including chorea and athetosis that has material basis in heterozygous mutation of the GNAO1 gene on chromosome 16q13.
Identifier: DOID:0112276
Synonyms: NEDIM
Parent terms: is a autosomal dominant disease; is a movement disease; is a Neurodevelopmental Disorders
